Organism: Rattus norvegicus
Source: Gene Ontology annotations
Aspect: biological process
Evidence codes: IEA electronic annotation; ISO sequence orthology; ISS sequence or structural similarity

Genes annotated directly (4):
- Axl (Axl receptor tyrosine kinase): involved in, ISO
- Rasgrp1 (RAS guanyl releasing protein 1): involved in, ISO
- Zbtb1 (zinc finger and BTB domain containing 1): involved in, IEA; ISO
- Gas6 (growth arrest specific 6): involved in, ISS; IEA; ISO

Genes annotated directly: acts upstream of or within, ISO (7):
Flt3lg Il15 Il15ra Il21 Stat5a Stat5b Tox

GO term: positive regulation of natural killer cell differentiation
Any process that activates or increases the frequency, rate or extent of natural killer cell differentiation.
Identifier: GO:0032825
Synonyms: positive regulation of NK cell differentiation; up regulation of natural killer cell differentiation; up-regulation of natural killer cell differentiation; upregulation of natural killer cell differentiation
Parent terms: is a positive regulation of natural killer cell activation; is a regulation of natural killer cell differentiation; is a positive regulation of lymphocyte differentiation
Regulates: positively regulates natural killer cell differentiation
